# RHOBTB1

Organism: Homo sapiens
Source: Enrichr library BioPlex 2017
Set type: proteins that physically interact with the named protein or belong to its complex
Resource: http://bioplex.hms.harvard.edu/

Genes (14):
- UBE2M (ubiquitin conjugating enzyme E2 M)
- BPIFA2 (BPI fold containing family A member 2)
- APBB3 (amyloid beta precursor protein binding family B member 3)
- AMY1C (amylase alpha 1C)
- IGHA2 (immunoglobulin heavy constant alpha 2 (A2m marker))
- CST5 (cystatin D)
- COPS7A (COP9 signalosome subunit 7A)
- PSG8 (pregnancy specific beta-1-glycoprotein 8)
- CST1 (cystatin SN)
- CST2 (cystatin SA)
- JCHAIN (joining chain of multimeric IgA and IgM)
- PIGR (polymeric immunoglobulin receptor)
- CST4 (cystatin S)
- COPS6 (COP9 signalosome subunit 6)
